# GOCC_G_PROTEIN_COUPLED_RECEPTOR_COMPLEX

Organism: Mus musculus
Source: MSigDB 2026.2.Mm, GO cellular component

G protein-coupled receptor complex

Members (18):
- Rarres2 (retinoic acid receptor responder (tazarotene induced) 2)
- Ackr1 (atypical chemokine receptor 1)
- Gabbr2 (gamma-aminobutyric acid type B receptor subunit 2)
- Gabbr1 (gamma-aminobutyric acid type B receptor subunit 1)
- Drd1 (dopamine receptor D1)
- Calcrl (calcitonin receptor-like)
- Grm1 (glutamate receptor, metabotropic 1)
- Calcr (calcitonin receptor)
- Ramp2 (receptor (calcitonin) activity modifying protein 2)
- Cmklr2 (chemerin chemokine-like receptor 2)
- Ramp3 (receptor (calcitonin) activity modifying protein 3)
- Tas1r2 (taste receptor, type 1, member 2)
- Cxcr2 (C-X-C motif chemokine receptor 2)
- Ramp1 (receptor (calcitonin) activity modifying protein 1)
- Drd2 (dopamine receptor D2)
- Tas1r3 (taste receptor, type 1, member 3)
- Cxcr1 (C-X-C motif chemokine receptor 1)
- Gpr156 (G protein-coupled receptor 156)

Exact source: GO:0097648
